# PMC6938365-pone.0226733.s018.txt--Day1 Down 2SD

Organism: Homo sapiens
Source: Enrichr library Rummagene signatures
Set type: gene sets mined from supplementary tables of open-access papers
Resource: https://rummagene.com/

Labelled down (209):
ITIH3, ETV1, CRTAC1, PLK5, CMTM5, FRZB, NPY1R, LRIG1, NRGN, MTHFD1L, GSTA1, RCN1, CTXN1, LAMA2, APOE, PLEKHB1, NHLH1, CLDN10, CAMKK1, AKAP7, SYNPR, GDF10, CDH12, DDTL, SMPDL3A,
NRBP2, MTMR12, ROBO3, CRIM1, C1QL3, PLSCR1, GABRA5, PPP1R1B, SLC35F4, SLC4A11, CD302, ZBTB34, FHDC1, KIFC3, NTM, NOG, GSTA2, KCNG2, GPR37, GPC3, ADAM11, ADRA1D, RAP1GAP2, GSTA5, SMYD2,
TNFRSF21, ANO3, PLCXD2, NEGR1, AGT, ANKDD1A, GJB6, BOC, TBC1D8B, EFNB3, AFAP1L1, ZFAND2B, TNXB, CDC42EP3, EPHA5, GSTA3, MEOX2, MRO, CAMKK2, SNTG2, NPY5R, MOXD1, DEPTOR, SLCO1C1, CDC42EP4,
NTSR2, THRA, RAMP2, NTNG1, TAFA1, LMO7, DPYD, TMEM14A, COL25A1, ABCD2, SFXN4, PCDH19, NRSN2, NTF3, CALML4, PIP5K1B, PTPRD, MLIP, GABRD, GALNT14, PLCH2, KIF26B, IL16, KCNK4, FAM43A,
RBP4, EXTL1, WASF1, MYCN, B3GALT5, SLC6A1, MB21D2, ALCAM, GRM3, CADPS2, SPARCL1, GRM2, ALDOC, SCN4B, S1PR1, LRRC73, FAT1, TMEM196, PWWP3B, SLC15A2, KCTD4, SERTAD4, SORL1, KLHL5, CARTPT,
KLHL14, CYP46A1, NT5E, GATM, SIDT1, DOCK9, EHBP1L1, CXCL12, SLC2A13, CTH, CAMK2A, DBNDD2, RAB26, DDT, SLC4A4, RGS10, GZMM, LIN7B, DIPK1C, RWDD2A, CAMKV, FAM124A, TRIL, JPH1, RREB1,
ASPHD2, B3GAT2, ARHGEF25, CALB1, TUT1, CYS1, SFXN5, PKP2, KLF3, CPNE6, CDH13, SPATS2L, CDH8, PDE2A, RLBP1, COL19A1, MTUS2, MAP2K6, ITPR1, MATK, CCDC85C, ADCY8, PTPRK, HPCA, PLPP3,
CORO7, WIPF1, MPPED2, NBL1, PAMR1, SSTR2, SHBG, NR4A3, PCCA, ENOX2, NELL1, HSD17B11, NEUROD1, CLMP, ADD3, ICAM5, ARSB, NMB, CDH11, WNT4, FMNL1, TNXA, MICOS10-NBL1, PTGDS, PKIB,
EVI2A, EXPH5, LINGO2, DCLK3, ARG1, AKAP5, FXYD7, ANKRD27, ATP1A2

Study: PMC6938365
